Gene list: resistin
Species: Homo sapiens
Database: Harmonizome dataset GAD Gene-Disease Associations
Set type: disease
Association: gene-disease associations curated from genetic association studies
Measurement: genetic association by data aggregation from genome-wide association and other genetic association studies

Genes (9):
PPARG, KCNH5, RETN, ESR1, NLRP5, KANSL2, PIBF1, SPHKAP, ARIH1
